Disease: childhood spinal muscular atrophy
Species: Mus musculus
Database: Alliance of Genome Resources disease annotations
Description: A spinal muscular atrophy that is associated with the survival of motor neuron protein in childhood and that has material basis in variation in the SMN gene.
Identifier: DOID:0060160
Synonyms: spinal muscular atrophies of childhood; spinal muscular atrophy 1; spinal muscular atrophy of childhood; survival motor neuron spinal muscular atrophy
Parent terms: is a spinal muscular atrophy; is a Nervous System Heredodegenerative Disorders
Child terms with annotated genes: intermediate spinal muscular atrophy (1); spinal muscular atrophy with progressive myoclonic epilepsy (1); juvenile spinal muscular atrophy (1); Werdnig-Hoffmann disease (2)
Evidence codes: IEA electronic annotation

Associated genes (2):
- Ddx20 (DEAD box helicase 20): implicated via orthology, IEA based on Gem3 (Dme)
- Smn1 (survival motor neuron 1): implicated via orthology, IEA based on SMN1 (Hsa), SMN2 (Hsa), Smn (Dme)

Further genes annotated to more specific terms (2):
Vps54, Asah1
